Set: PIGA
Species: Homo sapiens
Database: Harmonizome dataset Pathway Commons Protein-Protein Interactions
Description: phosphatidylinositol glycan anchor biosynthesis, class A. This gene encodes a protein required for synthesis of N-acetylglucosaminyl phosphatidylinositol (GlcNAc-PI), the first intermediate in the biosynthetic pathway of GPI anchor. The GPI anchor is a glycolipid found on many blood cells and which serves to anchor proteins to the cell surface. Paroxysmal nocturnal hemoglobinuria, an acquired hematologic disorder, has been shown to result from mutations in this gene. Alternate splice variants have been characterized. A related pseudogene is located on chromosome 12. [provided by RefSeq, Jun 2010] (NCBI Entrez Gene Database, 5277)
Link: http://www.ncbi.nlm.nih.gov/gene/5277
Set type: interacting protein
Association: protein-protein associations from low-throughput or high-throughput protein-protein interaction data
Measurement: association by data aggregation

Genes (8):
- UBC (ubiquitin C)
- PIGC (phosphatidylinositol glycan anchor biosynthesis class C)
- PIGQ (phosphatidylinositol glycan anchor biosynthesis class Q)
- PIGH (phosphatidylinositol glycan anchor biosynthesis class H)
- PIGP (phosphatidylinositol glycan anchor biosynthesis class P)
- ELAVL1 (ELAV like RNA binding protein 1)
- NRF1 (nuclear respiratory factor 1)
- DPM2 (dolichyl-phosphate mannosyltransferase subunit 2, regulatory)
